Gene list: PMC3086918__F1
Species: Homo sapiens
Database: Harmonizome dataset PFOCR Pathway Figure Associations 2023
Description: Mind the dbGAP: The Application of Data Mining to Identify Biological Mechanisms (Pathway Figure Optical Character Recognition, )
Study: PMC3086918
Link: https://pfocr.wikipathways.org/figures/PMC3086918__F1.html
Set type: pathway

Genes (8):
- AXIN1 (axin 1)
- CFH (complement factor H)
- ENG (endoglin)
- FGR (FGR proto-oncogene, Src family tyrosine kinase)
- GCLC (glutamate-cysteine ligase catalytic subunit)
- SCYL3 (SCY1 like pseudokinase 3)
- TGFB1 (transforming growth factor beta 1)
- TNMD (tenomodulin)
